clathrin vesicle coat
Homo sapiens, Harmonizome dataset GO Cellular Component Annotations 2015

A clathrin coat found on a vesicle. (Gene Ontology, GO_0030125)

Link: http://amigo.geneontology.org/amigo/term/GO:0030125
Set type: cellular component

Genes (9):
- NECAP1 (NECAP endocytosis associated 1)
- CLTCL1 (clathrin heavy chain like 1)
- CLTB (clathrin light chain B)
- EPN2 (epsin 2)
- NCALD (neurocalcin delta)
- CLTA (clathrin light chain A)
- AP2A1 (adaptor related protein complex 2 subunit alpha 1)
- CLTC (clathrin heavy chain)
- NECAP2 (NECAP endocytosis associated 2)
